Gene list: PMC7122041 F9
Species: Homo sapiens
Database: Enrichr library PFOCR Pathways 2023
Study: PMC7122041
Set type: genes read from a pathway figure of a published paper
Resource: https://pfocr.wikipathways.org/

Genes (10):
- APC (APC regulator of Wnt signaling pathway)
- LIPA (lipase A, lysosomal acid type)
- LPA (lipoprotein(a))
- LTF (lactotransferrin)
- PC (pyruvate carboxylase)
- PCX
- PLG (plasminogen)
- TF (transferrin)
- TFPI (tissue factor pathway inhibitor)
- TRF
